Organism: Xenopus tropicalis
Source: Alliance of Genome Resources disease annotations
Evidence codes: IEA electronic annotation

Associated genes (31):
- taok2 (TAO kinase 2): implicated via orthology, IEA based on Tao (Dme)
- taok3 (TAO kinase 3): implicated via orthology, IEA based on Tao (Dme)
- doc2a (double C2 domain alpha): implicated via orthology, IEA based on Rph (Dme)
- taok1 (TAO kinase 1): implicated via orthology, IEA based on Tao (Dme)
- LOC100496364 (coronin-6): implicated via orthology, IEA based on coro (Dme)
- asph (aspartate beta-hydroxylase): implicated via orthology, IEA based on Asph (Dme)
- aldoc (aldolase, fructose-bisphosphate C): implicated via orthology, IEA based on Aldo (Dme)
- tbx6 (T-box 6): implicated via orthology, IEA based on Doc3 (Dme)
- rph3al (rabphilin 3A like (without C2 domains)): implicated via orthology, IEA based on Rph (Dme)
- ypel1 (yippee like 1): implicated via orthology, IEA based on Ypel (Dme)
- tufm (Tu translation elongation factor, mitochondrial): implicated via orthology, IEA based on mEFTu1 (Dme)
- rph3a (rabphilin 3A): implicated via orthology, IEA based on Rph (Dme)
- kctd10 (potassium channel tetramerization domain containing 10): implicated via orthology, IEA based on CG10465 (Dme)
- LOC101733641 (coronin-6-like): implicated via orthology, IEA based on coro (Dme)
- tlcd3b (TLC domain containing 3B): implicated via orthology, IEA based on CG17841 (Dme)
- atxn2l (ataxin 2-like): implicated via orthology, IEA based on Atx2 (Dme)
- cdipt (CDP-diacylglycerol--inositol 3-phosphatidyltransferase): implicated via orthology, IEA based on Pis (Dme)
- mapk1 (mitogen-activated protein kinase 1): implicated via orthology, IEA based on rl (Dme)
- doc2b (double C2-like domains, beta): implicated via orthology, IEA based on Rph (Dme)
- ppp4c (protein phosphatase 4 catalytic subunit): implicated via orthology, IEA based on Pp4-19C (Dme)
- tlcd3a (TLC domain containing 3A): implicated via orthology, IEA based on CG17841 (Dme)
- aldoa (aldolase, fructose-bisphosphate A): implicated via orthology, IEA based on Aldo (Dme)
- ypel2 (yippee like 2): implicated via orthology, IEA based on Ypel (Dme)
- coro1c (coronin 1C): implicated via orthology, IEA based on coro (Dme)
- aldob (aldolase, fructose-bisphosphate B): implicated via orthology, IEA based on Aldo (Dme)
- atxn2 (ataxin 2): implicated via orthology, IEA based on Atx2 (Dme)
- tnfaip1 (TNF alpha induced protein 1): implicated via orthology, IEA based on CG10465 (Dme)
- kif3c (kinesin family member 3C): implicated via orthology, IEA based on Klp68D (Dme)
- coro1a (coronin, actin binding protein, 1A): implicated via orthology, IEA based on coro (Dme)
- kif3b (kinesin family member 3B): implicated via orthology, IEA based on Klp68D (Dme)
- coro6 (coronin 6): implicated via orthology, IEA based on coro (Dme)

Disease: chromosome 16p11.2 deletion syndrome, 593-kb
A chromosomal deletion syndrome characterized by language delay and mild intellectual disability that has material basis in partial deletion of a contiguous 593-kb region of chromosome 16p11.2 (chr16:29.5-30.1 Mb).
Identifier: DOID:0070515
Synonyms: 16p11.2 deletion syndrome; Proximal 16p11.2 microdeletion syndrome
Parent terms: is a chromosomal deletion syndrome; is a intellectual disability; is a autistic disorder
